Organism: Homo sapiens
Source: Harmonizome dataset Pathway Commons Protein-Protein Interactions
Set type: interacting protein
Association: protein-protein associations from low-throughput or high-throughput protein-protein interaction data
Measurement: association by data aggregation

Genes (1026):
EXOSC4, PSMC6, EIF2S2, KIF11, APBB1IP, MAP2K4, TUBGCP3, THAP1, RPL14, SRSF1, RPL10, RANBP9, FLNA, RBM45, LMO7, RPL22, NUP93, RPS15A, RPL27A, EIF2D, RFC3, TNFAIP2, LRRC59, HNRNPA1, ACTB,
STAT3, PRCC, HP1BP3, RBMXL2, SREK1, GPS2, NUP153, RPS6, CCT2, BID, LIMS1, PICALM, USP42, MRE11, H1-2, IQGAP1, EEF1A2, RPS14, SRP68, MARK2, EXOC2, MRPS15, YEATS4, NEDD8, DOCK1,
ARGLU1, RPL37A, IGF2BP3, EBNA1BP2, FAM120A, PKP3, MELK, AP3B1, MYO1D, MYH13, STAG1, PABPC5, PRPF8, RPA1, RPL12, KIFBP, MAP7, CNOT3, EIF3D, HNRNPA2B1, FMR1, GCC2, CHD4, SNRPB2, RANBP2,
CPSF1, MYO3B, DYNC1H1, NSUN5, DDX3X, CDC5L, MRPS27, BUB3, SART3, SFN, DDX46, DIMT1, DHX30, SRSF11, RPL19, HNRNPD, HIC2, DDX50, DDX27, MDC1, TRIM21, EPS15L1, RPL15, MACF1, BRD8,
VMAC, STK31, SQSTM1, DDX19A, RPS16, MOK, NEBL, POLE, WDR5, ANXA7, MRPS2, RALY, RBBP4, UBB, PPRC1, VPS33B, POP1, KRI1, PRDX3, SCYL2, MRPL45, KPNA3, CCT3, HAUS7, NR2F6,
RPS27L, PTPN23, ZNF326, EPRS1, DIAPH3, HNRNPR, RBM14, NUCLEOLIN, GMPS, BRD2, RDX, RRP12, FLNB, EEFSEC, MED24, NUDC, LRRC1, SEH1L, CCDC106, ESR1, LACTB, NR2F2, BAZ1A, HSPD1, RUVBL2,
ERAL1, VRK1, SEPTIN9, TPR, GTF3C2, HNRNPM, CLINT1, PLEC, COPG1, GNB3, HDAC2, RPL24, HSPB1, ANKFY1, TUBG1, ACIN1, ZNF512B, TOGARAM1, BRD7, SMARCE1, PKN2, PSMC5, NUF2, CARD10, TAF15,
HELLS, GEMIN4, EIF3L, NUP205, INTS6, HNRNPA0, MYH7B, SYNE1, PPFIA1, UBTF, NEFH, CNOT12, SNX2, RPS6KB2, ARFGEF2, HERC2, PBRM1, PSMC1, TAF5L, SCRIB, MED27, TCOF1, WDR33, CAND1, RPS11,
ACAD11, SMC4, SF3B1, SNRPE, TPX2, SIN3A, TMPO, PCBP1, SNRNP200, RXRB, SRSF2, RFX1, GEMIN2, SUGT1, RNF17, MKI67, NBN, ROCK2, SYNCRIP, AHNAK, POF1B, ACTN3, SNRPD3, NR2C2, NBPF8,
EIF4A1, ANXA11, EFTUD2, PLK1, ARF4, EIF4G2, RRP1B, CHEK1, SPTBN2, HNRNPK, KHDRBS1, SPEN, LONP1, UBE2N, TRAP1, MRPS35, TUBB, PRKDC, MIDEAS, KDM1A, IPO7, YLPM1, DNM2, HAUS6, CPSF4,
NUDT21, PARP4, TUFM, SENP3, MSH6, RIOX1, HDAC1, RPL32, DLX4, RPS26, SYMPK, PREPL, ANAPC1, RBBP5, NCOR1, FANCD2, SUPT16H, COPG2, SMCHD1, SEMG2, ILK, WAPL, TEX10, NRIP1, NCSTN,
PAK1, RPL13A, G3BP2, USP39, EIF3B, RPL36A, POM121, POLR1E, RUVBL1, EEF1A1, EXOC7, SMARCC2, WNK4, RPL10A, SMARCB1, GTPBP4, CDC16, MAGED2, AHCYL1, OXSR1, TFRC, BCLAF1, HSP90AB1, CHM, CAPZA1,
PRPF40A, DHX8, EXOC1, EXOSC6, RPS3A, CWC27, HNRNPA1L2, PSMD11, KPNB1, PPP2R1A, DOCK8, PHGDH, CPSF3, MRPS31, SNRNP70, CHERP, GCN1, DDX41, POLR1C, DIAPH1, INTS13, SNRPA, UBN1, UPF2, ACTN1,
ZFP91, RPL8, RFC2, CNOT10, GATAD2B, NDC80, API5, RPS4Y1, CSNK2B, ELF2, RPS6KA4, DNTTIP1, RPL36, SNUPN, SF3A3, HSPA1L, SIRT7, WDR62, GOLGB1, RPLP0, HNRNPAB, HLTF, VIM, TUBA1C, WIZ,
CAPG, PARVA, RPS8, CUL3, FLG, PURB, MVP, NPM1, PSMC4, ADNP, DDX47, RPS23, AGO1, EIF2S1, TOP2B, EIF2A, ELAVL1, ZC3HC1, RFC4, ESR2, STAG2, HSPA6, LIMA1, CSE1L, CDKN2AIP,
ERCC1, SRSF7, DDX18, TUBB1, MYL6, RMDN3, MPP2, SNW1, DOCK5, THRAP3, NF1, DDX6, XRCC6, TRIP12, SFI1, MED17, EXOSC10, LENG9, SHC1, SCAF8, CNTRL, MTA3, ATAD3B, YBX3, XPO6,
COIL, BABAM1, IPO5, KNL1, VASP, TRUB1, TAF12, ZBTB7C, STAU1, PAK4, HR, SYNGAP1, ANLN, PRPF3, BICD1, PTCD3, DDX1, RBM25, ERCC6L, DOK6, SPTAN1, TTK, TRMT1L, ZC3HAV1, POGZ,
CDC20, MRPS26, SEC24C, RIMS2, MED12, SRRM2, EMD, RIF1, LGALS7B, FLNC, INTS1, RPS5, SMARCAD1, HSP90B1, MYBBP1A, BTAF1, COPA, KPNA1, EXOC3, KIF27, ARHGEF2, MORF4L1, STAB1, ILF3, DRG1,
ENAH, UBA5, TMOD3, RACGAP1, BCAS2, SF3B4, RPL26, RPL13AP3, RPS7, HEATR4, SNRPD1, MED4, RPL6, GNL2, JUP, AURKB, SMC2, MAP2K7, ATAD3A, PSTPIP2, RPL13, CDC73, KANSL1, MYH4, CLASP1,
ABCF3, PGAM5, CWC15, VTN, ATRX, SHOC2, EDC4, PTBP2, CCT7, FASN, SF3A2, RTCB, ETV6, SLC7A6, PAK1IP1, DBN1, TARDBP, BUB1, SUMO1, CCT6A, SLC25A3, AQR, MED12L, PSMC2, POLR2A,
RPL18, UBE2S, SART1, AKAP9, SF3A1, PABPN1, PLRG1, HSP90AA1, CDK3, AP2A1, THOC6, RPS2, UNC45A, COPS6, SMN2, RBM15, AURKA, DDX39A, DLGAP4, PABPC1L, CA2, INTS8, PWP1, EIF5B, KMT2D,
RCOR1, THOC2, HSPA5, LRRC47, MTA2, DDX19B, ARAP1, GTPBP1, NCAPD2, MRPS22, TBL1XR1, RPL29, KIF2C, TF, MRPS34, MAD1L1, SNAPC4, RPL31, SNRPA1, KIF4A, CTNNA1, GTF3C4, DDX54, RPL4, TK1,
U2AF2, TWF1, RPL7A, SUMO2, PRPF19, TUBGCP4, CPSF6, CHD1L, RPN2, EPB41L5, FXR2, RNF32-DT, DDX23, DSP, NUP107, RFX5, NUMA1, XPO5, HIRA, BRIX1, MRPS14, DKC1, ANAPC5, HDLBP, TOX4,
CLASP2, MYH14, HSPA8, MSH2, SERPINB4, SUPV3L1, RPS13, MYO1B, CDK12, IK, RPL18A, PUM1, MYO1C, PURA, ECT2, LRWD1, MED16, DDX5, SRSF3, RRP1, ACTR2, GSN, CTNND1, GEMIN6, PSMD3,
NCAPH, DHX9, SERBP1, PELO, CTTN, ETF1, PIK3R4, PTBP3, MYH7, SEC23B, MRPS21, FYTTD1, PRPF31, HCFC1, VPS51, EHMT1, MYO15B, BOP1, GNA14, POLR2E, RPS19, TRRAP, NACC1, LDLRAP1, PRP4K,
PARVB, DDX42, GTF3C3, CAPRIN1, EXOC4, INTS3, TANC2, EPS8L2, SMC3, GSDME, METTL13, RPL3, MAPKAPK2, PABPC3, ELP1, FECH, RBM10, TECR, NELFB, CPNE3, WRNIP1, CDC23, PHB1, RPL23, SRSF5,
LMNA, MLH1, CDC27, DDX17, RNF2, VPS41, PSMD12, ZC3H18, BAIAP2L1, CCAR1, USP48, VPS13D, SNU13, RAD50, PRKAG1, CCNT1, DPF2, RACK1, UTP14A, DEPDC7, SEC23A, GATAD2A, RPS4X, SRSF6, MLLT1,
YY1, MYLK2, GOLGA3, DOCK2, RBM4, RPL21, ATM, ATG2A, PCBP2, GNL3, PPP1CA, CLP1, FIP1L1, UBE2M, TTC21B, IGF2BP1, CCT8, S100A7, ZNF638, MAP2K3, TNPO1, PPM1D, RBM17, EHD4, SFPQ,
CHD3, PPP2R1B, ACTR3, SRRM1, GPRASP2, SNX12, KIF21A, H4C6, HJURP, SF3B2, CTNNB1, PSMD1, PHB2, RBBP7, SCN1A, FANCI, PABPC1, RBM7, MDN1, ATR, SPTBN1, CCNB1, MRPL44, UPF1, TOP2A,
SEPTIN7, NONO, RAVER1, PIP, RPS18, COPB1, DCTN1, ORC3, MED23, PAXIP1, CNOT1, CLCF1, NELFCD, RANGAP1, TUBA3E, SMARCD1, RBM43, HCFC2, DIDO1, HBS1L, BMS1, MORF4L2, RPL7, HIP1R, AKAP8,
NRG1, PTBP1, RRBP1, ANAPC7, SPRR1B, PSMD13, PFKP, SLC25A5, GFAP, HACD3, MBD3, MATR3, BCL7C, TIAL1, HNRNPH1, MRPS9, UBL4A, SMARCA5, SRSF4, PCNT, SHROOM3, MYL6B, NAT10, LAD1, PFKM,
H2AX, TUBA4A, SRP19, FEN1, RBM47, FAF1, SEC61B, RAD21, NUP37, RIOK1, INTS12, SPOUT1, DDB1, CSTF3, SMARCAL1, DDX39B, GTF3C1, CNN1, POLR1A, CDK9, HNRNPF, LUC7L2, PNN, TAOK1, EIF4A3,
GTF3C5, FTSJ3, HNRNPL, CGN, TLN2, TLN1, NKRF, GTF2I, AFG2A, EXOC5, FUBP1, EIF3I, RPL23A, NCAPG, RBM39, ASB2, EHD1, SMTN, ZFR, MTREX, CPT1A, RPL3L, KPNA2, SRP72, LRRC40,
CLTC, MED1, CCT5, FUS, AP1B1, ANXA2, GOLGA4, CHD8, TRIP13, ABCF1, PRRC2C, UCHL5, HSPA1B, SURF6, VPS36, LARP1, HNRNPU, DMAP1, SSUH2, BRD4, RPN1, NCCRP1, GIGYF1, PES1, HNRNPH2,
FHOD1, PSMC3, ARID1A, DDX3Y, EPPK1, NIPBL, CHD7, RPL11, ARFIP1, ACSM2B, USP10, SSR1, EWSR1, TAF9, MOV10, RBMX, DTYMK, GNAS, MED14, ACTL6A, MED13, IMMT, TUBB3, NUP155, HNRNPA3,
RPL28, EIF3G, UBE2Q1, SETX, PRPF6, MLKL, FERMT1, NOLC1, THEM6, DNM1L, MAP2K2, CCT4, S100A8, PRKRA, RPS17, HNRNPCL1, RPS25, COPB2, NOP56, SAP18, KANK2, DNAJA1, RPS9, PRPH, SMC1A,
PELP1, COPS3, COPS5, EIF2S3, SIPA1L2, TUBGCP2, GAPDH, RBM28, AMOT, NCOR2, RFC1, EIF4A2, BUB1B, HTATSF1, CUL1, POLR3D, PRDX4, DYNC1LI2, TOP1, STK24, RPS3, SEC31B, TRIM28, SMARCA2, CDK1,
MRPS5, ARCN1, ANAPC2, POLD1, PCF11, NCOA3, YWHAE, NFIC, SNRNP40, RPF2, XRN2, SMARCC1, LAMB1, KTI12, DCTN2, DDX21, PUF60, ARHGEF1, VPS33A, DICER1, POLR3E, LYAR, GULP1, PSMD2, BZW2,
NSF, DYNC1LI1, PARP1, ITPK1, HUWE1, NFKB2, MAGEE2, RPL17, PDLIM7, RING1, SF3B3, ZSWIM9, TCP1, IPO9, FLG2, BZW1, BLM, SRP54, PUM2, CPSF7, TUBB4B, CHD1, OLA1, H2BC12L, UMPS,
ORC2, EIF3H, TBL2, DHX15, YTHDC2, EIF3E, EPB41L3, NOA1, ACTC1, NIBAN2, TSG101, RNF130, CPSF2, NCBP1, CKAP5, USP24, RPL36AL, THOC1, DNAJC13, ILF2, PROSER2, KATNAL2, MYH9, EIF2B4, HNRNPC,
DHX36, CSK, RPS24, UBR3, AFG2B, UBA52, USO1, RFC5, RSL1D1, MCF2L, U2AF1, UBC, ARF5, SND1, FBL, RAD18, LAS1L, GSPT1, U2SURP, RAE1, ARPC2, HSPA12A, ACTR1A, TRIM24, PDCD6IP,
RPL35

Gene list: WDR18
WD repeat domain 18. This gene encodes a member of the WD repeat protein family. WD repeats are minimally conserved regions of approximately 40 amino acids typically bracketed by gly-his and trp-asp (GH-WD), which may facilitate formation of heterotrimeric or multiprotein complexes. Members of this family are involved in a variety of cellular processes, including cell cycle progression, signal transduction, apoptosis, and gene regulation. [provided by RefSeq, Jul 2008] (NCBI Entrez Gene Database, 57418)
Link: http://www.ncbi.nlm.nih.gov/gene/57418
